Organism: Mus musculus
Source: miEAA, GO Annotations indirect mature

microRNAs (34):
- mmu-let-7b-5p
- mmu-miR-142a-5p
- mmu-miR-149-5p
- mmu-miR-17-5p
- mmu-miR-181a-5p
- mmu-miR-1894-5p
- mmu-miR-1970
- mmu-miR-19b-3p
- mmu-miR-27a-3p
- mmu-miR-27b-3p
- mmu-miR-30e-5p
- mmu-miR-329-3p
- mmu-miR-335-3p
- mmu-miR-340-5p
- mmu-miR-362-3p
- mmu-miR-466d-5p
- mmu-miR-466f-3p
- mmu-miR-466i-3p
- mmu-miR-466i-5p
- mmu-miR-466k
- mmu-miR-466l-5p
- mmu-miR-466m-3p
- mmu-miR-466o-3p
- mmu-miR-541-5p
- mmu-miR-599
- mmu-miR-668-3p
- mmu-miR-672-5p
- mmu-miR-673-5p
- mmu-miR-694
- mmu-miR-743a-3p
- mmu-miR-743b-3p
- mmu-miR-7b-5p
- mmu-miR-872-5p
- mmu-miR-9-5p

microRNA set: nephric duct morphogenesis (GO:0072178)
